Organism: Drosophila melanogaster
Source: FlyBase phenotype annotations (phenotypic class, or the anatomical structure affected)

Genes whose perturbation gives this phenotype (1):
- numb (numb): numb<1> PMID:9428422

Phenotype: abdominal 5 ventral adult muscle precursor cell
Any abdominal ventral adult muscle precursor cell (FBbt:00003251) that is part of some abdominal segment 5 (FBbt:00000026).
Identifier: FBbt:00003256
Synonyms: ventral adult muscle precursor cluster abdominal 5
Parent terms: is a abdominal ventral adult muscle precursor cell; part of abdominal segment 5
